# Congenital human immunodeficiency virus

Organism: Homo sapiens
Source: Enrichr library Rare Diseases AutoRIF ARCHS4 Predictions
Set type: genes associated with a disease
Resource: https://amp.pharm.mssm.edu/geneshot/

Genes (200):
ACSL1, ADAM8, ADCY7, ADGRE5, AKNA, ANAPC2, ANXA11, AOAH, AP5B1, APBB1IP, APOBR, APOL3, ARAP1, ARHGAP27, ARHGAP30, ARHGAP4, ARHGAP45, ARHGEF1, ARHGEF2, ARPC1B, ARRB2, BCL3, CAPZB, CD4, CD53,
CDC42SE1, CEBPB, CORO1A, CRTC2, CSF2RB, CSK, CTDSP1, CTSS, CTSZ, CYBA, CYTH1, CYTH4, DENND1C, DENND4B, DHX58, DNM2, DOCK2, EFHD2, EHBP1L1, EHD1, ELF4, ELL, EML3, FBRS, FCGRT,
FERMT3, FGR, FMNL1, FURIN, GAK, GBP2, GMIP, GNAI2, GPSM3, GRK2, GRK6, GRN, HCK, HCLS1, HELZ2, HLA-A, HLA-B, HLA-C, HLA-DRB1, HLA-E, IKBKG, IL10RA, IL17RA, IL4R, IL6R,
IRF1, IRF5, IRF9, ISY1-RAB43, ITGAX, KHNYN, KLF13, LAPTM5, LCP1, LCP2, LGALS9, LILRB2, LILRB3, LITAF, LRCH4, LRP10, LSP1, LYN, MAN2B1, MAP3K11, MAPKAPK2, MGAT1, MLLT6, MPEG1, MVP,
MYD88, MYO1F, MYO1G, MYO9B, NADK, NBEAL2, NCF1, NCF1C, NCF2, NCKAP1L, NFKB1, NFKB2, NINJ1, NLRC5, NOD2, NUCB1, OGFR, OSCAR, PARP10, PARP12, PARVG, PIK3AP1, PIK3CD, PIK3R5, PILRA,
PIM3, PLCB2, PLEKHO2, PNPLA6, PPM1M, PPP1R18, PPP6R1, PRKCD, PSD4, PTK2B, PTPN6, RAB35, RAC2, RAPGEF1, RASAL3, RASSF5, RELB, RHOG, RIN3, RNF19B, RPS6KA1, RUNX3, RXRA, SASH3, SBNO2,
SECTM1, SELPLG, SH3BP1, SHFL, SHKBP1, SIGLEC9, SIPA1, SIRPA, SLC15A3, SMAP2, SPI1, SQOR, STAT5A, STAT5B, STAT6, STK40, STX11, STXBP2, SUN2, TAP1, TBC1D2B, TCIRG1, TEP1, TFEB, TGFB1,
TGOLN2, THEMIS2, TICAM1, TLN1, TMBIM1, TMC6, TMEM127, TNFAIP2, TNFRSF14, TNFRSF1B, TNIP1, TOM1, TRAF1, TRAPPC14, TRIM25, TYK2, TYMP, UNC93B1, USF2, VASP, VSIR, WAS, WDR81, WIPF1, ZC3H12A
